# tRNA methylthiolation

Organism: Sus scrofa
Source: Gene Ontology annotations
Aspect: biological process
Evidence codes: IEA electronic annotation

The addition of a methylthioether group (-SCH3) to a nucleotide in a tRNA molecule.

Genes annotated directly (2):
- CDK5RAP1 (CDK5 regulatory subunit associated protein 1): involved in, IEA
- CDKAL1 (CDK5 regulatory subunit associated protein 1 like 1): involved in, IEA

Identifier: GO:0035600
Parent terms: is a tRNA modification
